GO term: thyroid-stimulating hormone receptor activity
Species: Canis lupus familiaris
Database: Gene Ontology annotations
Description: Combining with thyroid-stimulating hormone to initiate a change in cell activity.
Identifier: GO:0004996
Synonyms: thyroid stimulating hormone receptor activity; thyrotropin receptor; TSH receptor activity
Parent terms: is a G protein-coupled receptor activity; is a protein-hormone receptor activity
Aspect: molecular function
Evidence codes: IBA biological aspect of ancestor; IEA electronic annotation; ISS sequence or structural similarity

Genes annotated directly (1):
- TSHR (thyroid stimulating hormone receptor): enables, IEA; ISS; IBA
